Organism: Homo sapiens
Source: Enrichr library DisGeNET
Set type: genes associated with a disease
Resource: https://www.disgenet.org

Genes (30):
- CRY2 (cryptochrome circadian regulator 2)
- TPH2 (tryptophan hydroxylase 2)
- GNB3 (G protein subunit beta 3)
- GTF2I (general transcription factor IIi)
- RGS2 (regulator of G protein signaling 2)
- OPN4 (opsin 4)
- SPIN1 (spindlin 1)
- OXT (oxytocin/neurophysin I prepropeptide)
- DRD4 (dopamine receptor D4)
- CRY1 (cryptochrome circadian regulator 1)
- NR1D1 (nuclear receptor subfamily 1 group D member 1)
- SLC6A3 (solute carrier family 6 member 3)
- HTR2C (5-hydroxytryptamine receptor 2C)
- BDNF (brain derived neurotrophic factor)
- HTR1A (5-hydroxytryptamine receptor 1A)
- PDE4A (phosphodiesterase 4A)
- SLC6A4 (solute carrier family 6 member 4)
- HTR2A (5-hydroxytryptamine receptor 2A)
- GRPR (gastrin releasing peptide receptor)
- CLOCK (clock circadian regulator)
- GPR50 (G protein-coupled receptor 50)
- BMAL1 (basic helix-loop-helix ARNT like 1)
- ACE (angiotensin I converting enzyme)
- RORA (RAR related orphan receptor A)
- NPY (neuropeptide Y)
- FARP2 (FERM, ARH/RhoGEF and pleckstrin domain protein 2)
- PSEN1 (presenilin 1)
- NPAS2 (neuronal PAS domain protein 2)
- COMT (catechol-O-methyltransferase)
- PER3 (period circadian regulator 3)

Set: Seasonal Affective Disorder
